Ewing's family of tumors
Homo sapiens, Enrichr library Rare Diseases AutoRIF ARCHS4 Predictions

Set type: genes associated with a disease
Resource: https://amp.pharm.mssm.edu/geneshot/

Genes (200):
ABL1, MAFG, INPPL1, PNPLA6, EHD1, FURIN, EHBP1L1, ATXN7L3, MGAT1, EML3, PRRC2A, CSNK1G2, GANAB, INTS1, NELFB, CHPF2, RNF19B, PLEKHM2, ISY1-RAB43, TRIP10, FBRS, AKT1, PACSIN2, ZDHHC5, PBX2,
PHRF1, CAPNS1, SRCAP, DHX37, TMEM259, MAPKAPK2, DNM2, SRRT, TGFB1, KHSRP, DPP7, TRRAP, PRKCSH, MMP14, KLF16, ANAPC2, GCN1, RAPGEF1, TMEM127, TATDN2, ARHGEF11, RAB5C, ZC3H7B, CNOT3, SBF1,
CHMP4B, ABCD1, GRN, AKT1S1, SEC16A, CCAR2, NACC1, SDF4, PLXNB2, CMTR1, WDR81, PRPF8, GNB2, APH1A, LASP1, U2AF2, ICAM1, SCAF1, PLXND1, MOGS, PML, NAGLU, GRINA, LENG8, NUCB1,
NDOR1, TAOK2, TFE3, NDST1, HIRA, DHX38, OGFR, STRN4, PCNX3, PTPN1, GAK, NFKB1, TTYH3, AP1B1, POLR2A, CTDSP2, SLC39A7, SNRNP70, CAPZB, MYO9B, MINK1, TLN1, RAVER1, GATAD2A, RELB,
PIEZO1, TBC1D2B, HDAC7, PTPN23, TNIP1, ACTN4, ELL, SF1, ERF, DOT1L, LMF2, SUPT5H, EIF4G1, PTBP1, BCL3, TRIM25, SUPT6H, TBC1D9B, LAMP1, CHERP, HNRNPUL2-BSCL2, PKN1, ZC3H12A, ARHGEF2, WDR1,
SLC4A2, PPP1R12C, FLII, NOP9, PPP6R1, CARM1, NCOR2, KHNYN, CCDC71, ADAR, KDM5C, TSPAN4, USP19, GNAI2, SRRM2, HCFC1, GAA, FLNA, TRAPPC10, CLCN7, ATXN2L, REXO1, XAB2, SEC61A1, NFKB2,
GRAMD1A, UPF1, SBNO2, CRTC2, HNRNPUL1, INF2, UBTF, PFKFB3, BAX, USF2, ABCC1, CLASRP, UBE2Z, CALR, ACIN1, SURF4, ATP13A1, SKI, ANXA11, PIM3, TRAF1, KMT2B, CLPTM1, SYMPK, ZNF865,
SLC38A10, RPTOR, MAN2B1, SMG5, ELF4, SART1, MSN, CPSF7, TICAM1, SZRD1, PES1, MED15, ANKRD52, HNRNPL, BAG6, PRR12, POM121, SEPTIN9, CIC, HDLBP, FOSL2, RAB35, BLTP2, MYH9, DCAF15
